electron transport coupled proton transport
Homo sapiens, Gene Ontology annotations

The transport of protons against an electrochemical gradient, using energy from electron transport.

Identifier: GO:0015990
Parent terms: is a energy coupled proton transmembrane transport, against electrochemical gradient
Aspect: biological process
Evidence codes: IBA biological aspect of ancestor

Genes annotated directly (3):
- MT-ND4 (mitochondrially encoded NADH dehydrogenase 4): involved in, IBA
- NDUFS7 (NADH:ubiquinone oxidoreductase core subunit S7): involved in, IBA
- MT-ND5 (mitochondrially encoded NADH dehydrogenase 5): involved in, IBA
